LINC00520 (long independently transcribed non-coding RNA 520)
Homo sapiens, LncTarD

Positively regulated targets (9):
- EIF5A2 (eukaryotic translation initiation factor 5A2): Melanoma, ceRNA(miR-125b-5p), cell proliferation(+);cell migration(+);cell invasion(+); PMID 32466797
- FOXR2 (forkhead box R2): Lung adenocarcinoma, ceRNA(miR-1252-5p), cell proliferation(+);cell migration(+);cell invasion(+); PMID 33464477
- HOXA10 (homeobox A10): Head and neck squamous cell carcinoma, ceRNA(miR-195), cell proliferation(+);cell invasion(+);cell migration(+);apoptosis process(+); PMID 32462956
- HSPB1 (heat shock protein family B (small) member 1): Colorectal cancer, ceRNA(miR-577), cancer progression(+); PMID 32146708
- OSMR (oncostatin M receptor): Kidney injury, ceRNA(miR-27b-3p), PI3K/AKT signaling pathway(+); PMID 30684280
- SPHK2 (sphingosine kinase 2): Papillary thyroid carcinoma, ceRNA(miR-577), cancer progression(+); PMID 32075502
- TFAP4 (transcription factor AP-4): Malignant glioma, ceRNA(miR-520f-3p), cell migration(-); PMID 31943575
- USP39 (ubiquitin specific peptidase 39): Nasopharynx carcinoma, ceRNA(miR-26b-3p), cell growth(+); PMID 30898716
- YAP1 (Yes1 associated transcriptional regulator): Lung squamous cell carcinoma, ceRNA(miR-515-6p), cell proliferation(+);cell migration(+);cell invasion(+);cell growth(+);apoptosis process(-); PMID 32297698
